Transcription factor: IRX5 (iroquois homeobox 5)
Species: Homo sapiens
Database: DoRothEA, low-confidence levels D and E
Confidence scale: A (highest, curated) to E (lowest, predicted from motifs or co-expression)

Confidence E, positive mode of regulation (103):
ALDH3B2, AP1M2, BARX2, BCL11A, BICDL2, BNIPL, C6orf132, CAMSAP3, CBLC, CD24, CDC42BPG, CDH1, CELSR1, CXADR, CXCL17, EHF, ELMO3, EMX1, EPN3, EPS8L1, ESRP2, EVPL, FAT2, FHDC1, FOXA1,
FOXA2, FRK, GATA3, GGT6, GJB3, GJB5, GRHL2, GSTO2, ILDR1, IQANK1, IRF6, IRX1, IRX2, IRX2-DT, IRX3, IRX4, IRX6, KCTD1, KDF1, KRT15, KRT5, KRT8, KRTCAP3, LIMK2, LSR,
LYPD3, MAP7, MARVELD3, MRAP2, MROH2A, MYCL, NEBL, NECTIN1, NTF4, NUPR2, OTX1, PADI3, PCP2, PERP, PIK3C2G, PITX1, PKIB, PLA2G4F, PLS1, POF1B, PROM2, PRR15L, PRRG2, PRSS16, PSCA,
PTPN3, RAB25, RASSF10, RBBP8NL, RCAN3, RNF223, RNF43, S1PR5, SACK1H, SDR42E1, SHROOM2, SIM1, SIM2, SRGAP3, SYTL1, SYTL5, TFAP2A, TFAP2B, TFAP2C, TMEM125, TP73, TPD52, TTC6, UCN2, USP43,
VAV3, WNT7B, ZNF296
